Organism: Homo sapiens
Source: Probes & Drugs

Targets (25):
- TUBB1 (tubulin beta 1 class VI): inhibitor; drug target
- TUBB (tubulin beta class I): inhibitor; drug target
- TUBA3C (tubulin alpha 3c): inhibitor; drug target
- TUBA3E (tubulin alpha 3e): inhibitor; drug target
- RAF1 (Raf-1 proto-oncogene, serine/threonine kinase): biochemical pActivity 5.05
- CCNB1 (cyclin B1): biochemical pActivity 5.0
- EIF2B1 (eukaryotic translation initiation factor 2B subunit alpha): stimulator
- TUBB6 (tubulin beta 6 class V): inhibitor; drug target
- MAPK10 (mitogen-activated protein kinase 10): biochemical pActivity 5.17
- TUBB3 (tubulin beta 3 class III): inhibitor; drug target
- TUBB4A (tubulin beta 4A class IVa): inhibitor; drug target
- TUBA4A (tubulin alpha 4a): inhibitor; drug target
- CYP2C9 (cytochrome P450 family 2 subfamily C member 9): biochemical pActivity 6.28
- TUBA1B (tubulin alpha 1b): inhibitor; drug target
- TUBB2B (tubulin beta 2B class IIb): biochemical pActivity 5.35
- LYN (LYN proto-oncogene, Src family tyrosine kinase): biochemical pActivity 4.96
- TUBA1C (tubulin alpha 1c): inhibitor; drug target
- TUBB4B (tubulin beta 4B class IVb): inhibitor; drug target
- TUBB8 (tubulin beta 8 class VIII): inhibitor; drug target
- CDK1 (cyclin dependent kinase 1): biochemical pActivity 5.0
- TUBA1A (tubulin alpha 1a): biochemical pActivity 5.97
- CYP1A2 (cytochrome P450 family 1 subfamily A member 2): biochemical pActivity 5.91
- EIF2B2 (eukaryotic translation initiation factor 2B subunit beta): stimulator
- TUBB2A (tubulin beta 2A class IIa): inhibitor; drug target
- CYP2C19 (cytochrome P450 family 2 subfamily C member 19): biochemical pActivity 5.37

Compound: PLINABULIN
